PD227315
Homo sapiens, Probes & Drugs

Targets (12):
- ALDH1A1 (aldehyde dehydrogenase 1 family member A1): biochemical pActivity 6.4
- AMPC: biochemical pActivity 5.05
- APBA1 (amyloid beta precursor protein binding family A member 1): biochemical pActivity 5.01
- CACNA1B (calcium voltage-gated channel subunit alpha1 B): biochemical pActivity 5.01
- FBXO3 (F-box protein 3): biochemical pActivity 5.3
- FFP: biochemical pActivity 5.6
- HPGD (15-hydroxyprostaglandin dehydrogenase): biochemical pActivity 4.65
- HTT (huntingtin): biochemical pActivity 4.45
- KDM4E (lysine demethylase 4E): biochemical pActivity 4.55
- LMNA (lamin A/C): biochemical pActivity 4.45
- MAPT (microtubule associated protein tau): biochemical pActivity 5.28
- RORC (RAR related orphan receptor C): biochemical pActivity 4.7
